Phenotype: decreased replication fork arrest at mating-type locus
Species: Schizosaccharomyces pombe
Database: PomBase single-locus phenotype annotations
Description: A cellular process phenotype observed in the vegetative growth phase of the life cycle in which replication fork arrest at the mating-type locus occurs to a lower extent than normal.
Identifier: FYPO:0003085
Synonyms: decreased replication fork arrest at mating-type locus during vegetative growth; reduced replication fork arrest at mating-type locus
Parent terms: is a abnormal replication fork arrest at mating-type locus
Child terms with annotated genes: decreased replication fork arrest at MPS1 barrier (3)

Genes whose perturbation gives this phenotype (5):
- rtf2 (DNA replication termination factor Rtf2): rtf2delta (deletion, reporter gene assay) PMID:12840005; rtf2delta (deletion, gel electrophoresis) PMID:12840005; rtf2delta (deletion, gel electrophoresis) PMID:19416828; 2 more
- pmt3 (small ubiquitin-like modifier pmt3): pmt3delta (deletion, gel electrophoresis) PMID:19416828
- rtf1 (RNA polymerase I termination factor Rtf1): rtf1-S340F (amino_acid_mutation, Not assayed or wild type, gel electrophoresis) PMID:18723894; rtf1-M343R (amino_acid_mutation, Not assayed or wild type, gel electrophoresis) PMID:18723894; rtf1delta (deletion, reporter gene assay) PMID:12840005; 2 more
- lsd1 (histone demethylase SWIRM1): lsd1-ao (amino_acid_mutation, Not assayed or wild type, gel electrophoresis) PMID:23260662; lsd1-E918 (partial_amino_acid_deletion, Not assayed or wild type, gel electrophoresis) PMID:23260662; lsd1delta (deletion, gel electrophoresis) PMID:23260662; 1 more
- lsd2 (histone demethylase SWIRM2): lsd2-ao (amino_acid_mutation, Not assayed or wild type, gel electrophoresis) PMID:23260662

Further genes annotated to more specific terms (3):
swi3 mrc1 swi1
